Organism: Drosophila melanogaster
Source: FlyEnrichr library GO Molecular Function 2018
Set type: genes annotated to a Gene Ontology molecular function

Genes (30):
- Exo70 (Exocyst 70)
- Atg18a (Autophagy-related 18a)
- Myd88 (Myd88)
- CG10237 (uncharacterized protein)
- Hip1 (Huntingtin interacting protein 1)
- CG3091 (uncharacterized protein)
- dia (diaphanous)
- Sec3 (Secretory 3)
- CG1902 (uncharacterized protein)
- CG11975 (uncharacterized protein)
- CG11550 (uncharacterized protein)
- CG5973 (uncharacterized protein)
- Atg18b (Autophagy-related 18b)
- Sin1 (SAPK-interacting protein 1)
- CG2663 (uncharacterized protein)
- CG10300 (uncharacterized protein)
- Cralbp (Cellular retinaldehyde binding protein)
- SH3PX1 (SH3 and PX domain containing 1)
- beta-Spec (beta Spectrin)
- CG31826 (uncharacterized protein)
- bnk (bottleneck)
- CG3823 (uncharacterized protein)
- Moe (Moesin)
- CG10657 (uncharacterized protein)
- Abp1 (Actin binding protein 1)
- Trpml (Transient receptor potential cation channel, mucolipin)
- CG10026 (uncharacterized protein)
- CG30339 (uncharacterized protein)
- CG12926 (uncharacterized protein)
- pinta (prolonged depolarization afterpotential (PDA) is not apparent)

Gene list: phosphatidylinositol bisphosphate binding (GO:1902936)
